Organism: Homo sapiens
Source: HGNC gene groups

Members (21):
KCTD1, KCTD10, KCTD11, KCTD12, KCTD13, KCTD14, KCTD15, KCTD16, KCTD17, KCTD18, KCTD19, KCTD2, KCTD20, KCTD21, KCTD3, KCTD4, KCTD5, KCTD6, KCTD7, KCTD8, KCTD9

Gene group: KCTD family (KCTD)
References: PMID:24268103, PMID:28963344.
Identifier: HGNC group 1815
